regulation of phosphate transport
Bos taurus, Gene Ontology annotations

Any process that modulates the frequency, rate or extent of phosphate transport. Phosphate transport is the directed movement of phosphate into, out of or within a cell, or between cells, by means of some agent such as a transporter or pore.

Identifier: GO:0010966
Parent terms: is a regulation of transport
Regulates: regulates phosphate ion transport
Child terms with annotated genes: regulation of phosphate transmembrane transport (1)
Aspect: biological process
Evidence codes: IEA electronic annotation

Genes annotated directly (1):
- FGF23 (fibroblast growth factor 23): involved in, IEA

Further genes annotated to more specific terms (1):
- CLDN3 (claudin 3)
